Compounds and their targets, DGIdb
Organism: Homo sapiens

GLYCOCHENODEOXYCHOLIC ACID: ABCB11 (GuideToPharmacology)
DEXVERAPAMIL: ABCC1 (DTC)
(S)-VERAPAMIL: ABCC1 (DTC); TSHR (DTC); CYP3A4 (DTC)
DOFEQUIDAR FUMARATE: ABCC1 (NCI)
ANNAMYCIN: ABCC1 (NCI)
BIRICODAR: ABCC1 (inhibitor; ChEMBL, GuideToPharmacology); ABCB1 (inhibitor; ChEMBL, GuideToPharmacology, PharmGKB, TTD)
WP814: ABCC1 (inhibitor; GuideToPharmacology)
CEFMETAZOLE: ABCC2 (DTC); ABCC3 (DTC); ABCC4 (DTC)
ALKYLSULFONATE COMPOUND: ABCC2 (NCI)
OFTASCEINE: ABCC2 (PharmGKB)
PAK-104P: ABCC2 (inhibitor; GuideToPharmacology)
MONOMETHYL AURISTATIN E: ABCC3 (CIViC)
morphine-3-glucuronide: ABCC3 (PharmGKB)
CEFAMANDOLE: ABCC4 (DTC); ABCC3 (DTC); ABCC2 (DTC)
17beta-estradiol glucuronide: ABCC4 (PharmGKB)
ESTRADIOL DISULFATE: ABCC4 (inhibitor; GuideToPharmacology)
COMPOUND 2 [PMID: 22380603]: ABCC5 (inhibitor; GuideToPharmacology)
TIFENAZOXIDE: ABCC8 (TTD)
Intravenous glibenclamide: ABCC8 (TTD); TRPM4 (TTD)
DIAZOXIDE CHOLINE: ABCC8 (TdgClinicalTrial)
MITIGLINIDE CALCIUM DIHYDRATE: ABCC8 (blocker; ChEMBL); KCNJ11 (blocker; ChEMBL)
ACETOHEXAMIDE: ABCC8 (blocker; ChEMBL, TTD); KCNJ11 (blocker; ChEMBL); KCNJ1 (TEND, TdgClinicalTrial)
COMPOUND 13B [PMID: 19101153]: ABCC9 (modulator; GuideToPharmacology)
XR-9577: ABCG2 (DTC)
RETUSIN: ABCG2 (DTC)
KO 143: ABCG2 (DTC)
N-DESMETHYLTAMOXIFEN: ABCG2 (PharmGKB)
n-desethyl sunitinib: ABCG2 (PharmGKB)
Opioid anesthetics: ABCG2 (PharmGKB); OPRM1 (PharmGKB)
Other general anesthetics: ABCG2 (PharmGKB); OPRM1 (PharmGKB)
RHODAMINE123: ABCG2 (PharmGKB); SLC29A4 (inhibitor; GuideToPharmacology)
COMPOUND 14 [PMID: 30925062]: ABCG2 (inhibitor; GuideToPharmacology); ABCC1 (inhibitor; GuideToPharmacology); ABCB1 (inhibitor; GuideToPharmacology)
DO264: ABHD12 (inhibitor; GuideToPharmacology)
Piperazine carbamic compound 4: ABHD6 (TTD); MGLL (TTD)
Piperazine carbamic compound 5: ABHD6 (TTD); MGLL (TTD)
PMID29053063-Compound-11c: ABHD6 (TTD); MGLL (TTD)
WWL123: ABHD6 (inhibitor; GuideToPharmacology)
WWL70: ABHD6 (inhibitor; GuideToPharmacology)
ABX-1431: ABHD6 (inhibitor; GuideToPharmacology); MGLL (inhibitor; GuideToPharmacology, TTD); PLA2G7 (inhibitor; GuideToPharmacology)
Tyrosine kinase inhibitor - NS: ABL1 (COSMIC); EGFR (COSMIC)
